Organism: Mus musculus (genes given as human orthologs)
Source: Harmonizome dataset MPO Gene-Phenotype Associations
Set type: phenotype
Association: gene-phenotype associations from phenotyping studies of knockout mice
Measurement: association by various assays depending on phenotype

Genes (12):
FOXP3, BMP4, TGFB2, CYP11A1, LHCGR, NKX3-1, FKBP4, HOXA10, SRD5A2, HOXA13, AKAP12, AHR

Gene list: abnormal prostate gland anterior lobe morphology
any structural anomaly of the rodent prostate lobe that appears as a thin tubular structure, attached to the lesser curvature of the paired seminal vesicles (Mammalian Phenotype Ontology, MP_0001163)
Link: http://www.informatics.jax.org/searches/Phat.cgi?id=MP:0001163
